Organism: Homo sapiens
Source: Enrichr library DisGeNET
Set type: genes associated with a disease
Resource: https://www.disgenet.org

Genes (12):
FANCA, FANCC, FANCD2, FANCE, RPL15, RPL35A, RPS17, RPS19, RPS24, RPS26, STEAP3, TCN2

Set: Reticulocytopenia
